Organism: Homo sapiens
Source: Enrichr library DisGeNET
Set type: genes associated with a disease
Resource: https://www.disgenet.org

Genes (9):
IL11RA, IDS, FAM111A, TP53, BRAF, IGLV1-44, SOST, ZIC1, CTNNB1

Set: Papilledema
